Abnormal blistering of the skin
Homo sapiens, DisGeNET, all sources

UMLS: C2132198
Class: Finding

Score 0.1 to 0.3 (75):
FAS AQP5 RERE C4A CLCN7 CCR1 COL7A1 COL17A1 CPOX CSTA DKC1 ECM1 KDSR GABRD GATA1 GJA1 GJB3 HLA-B HLA-DQB1 HLA-DRB1 IL10 IL12A ITGA3 KIT KRT1
KRT2 KRT5 KRT6A KRT6B KRT10 KRT14 KRT16 KRT17 LAMA3 LAMB3 LAMC2 MEFV MMP1 PARN PLEC PPOX SKI STAT4 TERC TERT TLR4 UROS KLRC4 KCNAB2 IKBKG
TNFSF11 TGM5 MFN2 TCIRG1 IKZF1 TINF2 SNX10 FOXP3 RTEL1 ERAP1 WRAP53 NOP10 FERMT1 SLC39A4 NHP2 SMARCAD1 PRDM16 USB1 CTC1 GJB4 IL23R UBAC2 SLC6A19 CYP26C1 IL12A-AS1
